MP:0003953 abnormal hormone level
Mus musculus, Enrichr library MGI Mammalian Phenotype 2017

Set type: genes associated with a phenotype

Genes (24):
Adipoq, Adipor2, Arrdc3, Avp, Col1a1, Cpe, Crhr1, Crhr2, Gnao1, Gnrh1, Lep, Lepr, Ltb4r1, Mchr1, Ncoa3, Ncor2, Nos2, Pax6, Pcsk1, Ptger1, Cd36, Sertad2, Thra, THUMPD3-AS1
